testis
Mus musculus, TISSUES (Jensen lab), knowledge channel; confidence from 1 to 5

A typically paired male reproductive gland that produces sperm and that in most mammals is contained within the scrotum at sexual maturity.

Identifier: BTO:0001363
Parent terms: is a male reproductive gland; is a gonad; is a internal male genital organ
Aspect: BrendaTissueOBO

Genes annotated directly: confidence 4, UniProtKB-RC (3273):
Smim14, Usp50, Fkbp10, Emg1, Rprd1b, G6pd2, Wdr18, Nt5c1b, Icam1, Rnf146, Zcchc8, Serpinb1a, Ercc2, Spata31f3, Dpep3, Dcph1, Mfge8, Riok3, Cpox, Tsks, Cul9, Mlst8, Usp42, Cep290, Slc26a2,
Ears2, Brdt, Rab3a, Mast4, Hmgb4, Dnttip1, Cds1, Gadd45gip1, Nppb, Septin5, Gas2l2, Wdr70, Mob2, Ift80, Dync2li1, Cd55, H4c2, Sycp1, Piwil2, Pard6a, Trmt1l, Rbm15b, Sh2d6, Rcn1, Ntmt1,
Wdr19, Mbd3l1, Smim8, Slc30a9, Bloc1s2, Cdca8, H4c9, Ero1b, Bola3, Sh2b2, Parp1, Tmem263, Ap4e1, Incenp, Nisch, Dhrsx, Egln1, Ddi2, Gid4, Kcmf1, Myef2, Hace1, Derl1, Asz1, Tubgcp3,
Tmlhe, Mrpl13, Eef1akmt2, Psmg3, Dctn6, Becn1, Ppan, Nup37, Gusb, Luc7l, Tex35, Spaca3, Bahd1, Rsph6a, Angel1, Sufu, Gmpr2, Meiob, Aup1, Csk, Nup210l, Afg2a, Kin, Nkapl, Ift56,
Galntl5, Igbp1b, Rbm26, Rimbp3, Cep85, Bscl2, Bcap29, Snx16, Zc3h3, Rdh11, Spcs3, Sdf2, Pyroxd2, Actr5, Depdc5, Ncdn, Ppp2r1b, Ssna1, Fignl1, Pla2g4a, Cfap95, Rpp30, Ift70a1, Rfc5, Mcm5,
Selenom, Topors, Glb1, Rab23, Gnpat, Fscb, Ccdc18, Cnot7, Entpd7, Zscan2, Txndc8, Ccdc57, Tex11, Psmg4, Scfd2, Aven, Itgb5, Mak16, Spart, Pef1, Scamp4, Ppp6r2, Tsr1, Bltp1, Ppp1cc,
Cdan1, Smim15, Tbk1, Rims1, Dusp13, Chuk, Uap1, Chmp7, F12, Gapdhs, Knop1, Catsper3, Anln, Nme8, Naalad2, Spice1, Exosc1, Cfi, Fmr1, Arl2bp, Tm9sf2, Ncbp3, Polr2j, Bmp2k, Poglut2,
Ehbp1, Gsto2, Gns, Morc3, Otud5, Sox5, Bicc1, Slc25a13, Dpcd, Ilf2, Bclaf3, Ssh3, Stag1, Eno3, Cfap161, Araf, Abhd16a, Ranbp1, Pdcd4, Dcun1d1, Rnf11, Mcmbp, Serhl, Sft2d1, Gmcl1,
Washc1, Ino80c, Mt2, Hmgcs2, Golm2, Bub1b, Fam169a, H2al2a, Tekt1, Brpf1, Pnpla7, Rcc2, Pikfyve, Rab43, Mmel1, Dhx40, Myo5b, Myzap, Pcbp3, Tcf20, Zfp541, Drc10, Cnot4, Tmem239, Pygl,
Tial1, Samd4b, Cenps, Gstcd, Rad51ap1, Nsd2, Actr10, Zc3hav1, Ccl27-2, Smap2, Ormdl2, Phrf1, Slc25a45, Taf7, Cyb5d1, Arxes1, Syde1, Cfap52, Kif23, Ocln, Adissp, Aurka, Sun3, Abhd17b, Gipc1,
Gpaa1, Fas, Ift70a2, Arhgef10, Pak1, Mta1, Snrpb2, Poll, Saxo6, Terf2, Asb15, Ints14, Ring1, Rbp1, Nr2c2ap, Rbm11, Dynlt2b, Ddx19a, Ppih, Maged1, Rabgef1, Drc11l, Jmy, Paip1, Nudt16l1,
Rps6kb1, Arx, Banf1, Rgs12, Stk35, Kif15, Tmem191, Irf2bp1, Rad18, Abtb2, Shroom3, Cby1, Rbm5, Cog1, Ccnb3, Rbbp7, Ten1, Jazf1, Wdr91, Eno4, Ubl7, Os9, Actrt3, 1700030J22Rik, Slc11a2,
Jade3, Slc24a3, Hif1an, Btf3, Morn2, Snx11, Pcif1, Aagab, Dph6, Notch4, Prss37, Cimap3, Bud13, Pla2g12a, Slc52a3, Hexb, Npm1, Eif2b1, Fn3krp, Paip2, Rad51, Zfp280c, Dpy30, Izumo4, Rnf151,
Capn11, Ybx3, Ddrgk1, Ift38, Dph2, Rpa1, Kif9, Ppp4r3b, Spaca9, Ivns1abp, Usp28, Tm9sf4, Bloc1s1, Cenpe, Dlst, Xrcc5, Wdr26, Dock11, Srp54b, Efcab14, Bub1, Stn1, Ubn2, Nat2, Eqtn,
Tusc3, Alms1, Zfp207, Ptpdc1, Sh3bgrl2, Tmx4, Itpka, Ctnnal1, Cstf1, Syngr4, Qrich1, BC017158, Ube2h, Srsf6, Fhl3, Gm21987, Sh2b3, Ppp1r13l, Cwc22, Tesk2, Aqp7, Arid2, Metap1, Ppie, Fig4,
Edem3, Nat10, Polr3h, Cdnf, Mycbpap, Tcte3, Bola2, Cirsr, Asrgl1, Azi2, Tex19.1, Cblb, Iqub, Srsf9, Exoc3, Rngtt, Adnp, C3ar1, Dnaaf1, Mtch2, Ube2e1, Tsga10, Spaca5, Limk2, Nck1,
Prmt7, Axl, Ppig, Acrbp, Mrps26, Elmo1, Trir, Lrrc23, Ipo11, Wdr54, Dnaaf10, Haus1, Psd3, Vti1b, Tspyl2, Sugp2, Tdrd1, Nedd8, Wapl, Usp39, Mrps14, Spaca4, Madd, Tbc1d2b, Pkd2l2,
Cfap141, Nutm1, Cops7b, Gnpda2, Mzt1, Ankrd11, Ube2d2b, Ift74, Ar, Ccdc186, Iqcf1, St3gal4, Ift54, Plbd2, Dmac2l, Epcam, Dnajb3, Cdh23, Commd10, Zpbp2, Prss50, Phyhipl, Hspbap1, Efcab5, Ulk4,
Suco, Abraxas1, Bpnt2, Mns1, Dync1i1, Zc3h11a, C2cd2l, Pomt2, Ncbp2, Nudt5, Efhc1, Vps13b, Pard6b, Ptbp2, Xpo7, Sppl2c, Vkorc1, Camkk2, Smarcc1, Snrpc, Ctsh, Tprn, Ly6d, Spout1, Pde8a,
Tdrd6, Bloc1s3, Nectin3, Supt20, Cntln, Pcna, Actl7b, Lrrk2, Mospd2, Sike1, Dnajb1, Dtymk, Vnn1, Lipt2, Tsen15, Parvb, Nup50, Fto, Dcaf1, C2cd5, Wdr5, Fen1, Fbln5, Oscp1, Fam53c,
Stx8, Ttf1, Tnp2, Sf3a3, Gtf2h2, Igsf11, Dnai2, Banf2, Sugp1, Tmem167, Rnf17, 4833439L19Rik, Slc29a1, Kctd19, Lins1, Asap2, Nudcd3, Nudt21, Patl1, Mbl2, Entpd2, Nme4, Garin5a, Ccnb2, Pld6,
Actl9, Hspa2, Zfp654, Eif2ak4, Man2a2, Ube2s, Mrpl46, Resf1, Cct5, Gcat, Cwf19l2, Rbm12b1, Ccdc134, Pwp2, Msrb3, Ppp4r1, Trim24, Wdr35, Gba1, Commd9, H4c1, Armc6, Ddhd1, Ranbp9, Smap1,
Apobec4, Man2b2, Prss39, Akap19, Gba2, Maco1, Spg11, Atg5, Myef2l, Mcts2, Stkld1, Tusc2, Ticrr, Ubxn6, Afap1, Dmac2, Rrn3, Setd6, Uchl3, Polr2g, Hsd3b6, Abhd14a, Luc7l3, Samd1, Izumo1,
Cdc123, Mex3d, Akap8l, Iqcb1, Mtmr9, Acot7, Tubb2b, Dera, Ttc39c, Uqcc2, Cst12, Zhx2, Pdilt, Slc7a1, Map3k21, Wasl, Chd2, Zfp638, Pik3c3, Vsig1, Slc7a5, Ptp4a2, Chrac1, Pdcd11, Tbck,
Ufsp1, Sphkap, Med20, Tfam, Ggt5, Spem1, Rai14, Nmt2, Cst13, Nsmce1, Ppil1, Nop9, Rtf1, Llgl1, Utf1, Mrgbp, Abhd6, Wfdc15b, Tsr3, Wdr75, Hpcal4, Polr1a, Atad1, Akap3, Zmynd10,
Lactb, Tor1aip2, Rnf181, Smg9, Gramd1a, Stk36, Tuba3a, Gzf1, Chka, Ssty1, Rprd1a, Plekhm2, Defb33, Prune1, Mitd1, Psmg2, Exd2, Cep295, Pex5l, Nop2, Spmap2, Osbpl1a, H4c11, Hacd2, Amdhd2,
M1ap, Lmntd2, Src, Ano1, Dnah8, Igf2bp1, Cyp17a1, Pja1, Dennd1b, Fam107b, C2cd3, Ednra, Ecsit, Pabpn1, Cox8c, Col26a1, Stk4, Hoatz, Fer, H1f1, Ankmy1, Utp20, Ark2n, Pold2, Mapk8ip2,
Tcp11, Stk33, Thyn1, Irs2, Rps6ka5, Tbc1d8, Pnn, Man2b1, Vps26c, Eif2d, Prpf4, Rsph9, Ppp1r10, Fam24b, Sptlc2, Camsap3, Plpp1, Lrrc47, Castor2, Agtpbp1, Mical3, Zfp428, Fmc1, Abcb8, Clk4,
Fyn, Pign, H2al1i, Mlxipl, Pradc1, Eif4e2, Clns1a, Odf4, Gramd1b, Majin, Selenoh, Lrrc41, Vamp2, Fscn3, Rims3, Tdp1, Azgp1, Tfip11, Gne, Mgarp, Slc38a12, Arl8a, Cep170, Med31, Kif3b,
Glipr1l2, Gsk3b, Polb, Tor1aip1, Glt8d1, Top2a, Ube2t, Zfp598, H2bc22, Cftr, Agt, P2rx4, Rhpn2, Med13, Urm1, Rsrp1, Pspc1, Ubr3, Mri1, Ikbip, Cfap58, Dhtkd1, Ybx2, Enkd1, Fyb2,
Hemgn, Arpc5l, Hspa14, Lpar3, Prpf19, Exosc3, Sun1, Scn11a, Ncapg2, Exosc5, Aspscr1, Drc7, Rasl2-9, Efcab3, Drc3, 4933405O20Rik, Tmem63c, Prm1, Ubr7, Rtn1, Dnmbp, Ergic2, Edc3, Kpna2rt, Baz1a,
Kdelr2, Ints2, Fam209, Gtf3c4, Pls1, Ak4, Nsd1, Cdk2ap1, Nup85, Mageb4, Msto1, Ctnna3, Ilf3, Rad54l2, Gabpa, Taf10, Ccdc172, Ate1, Mast2, Napg, Spata33, Prelp, Exosc8, Nkiras1, Trmt112,
Haus4, Tdrp, Pbk, Cpeb2, Dctn5, Naa30, Ecd, Arpc1a, Adat2, Sh3gl2, Fra10ac1, Tnp1, Poglut1, C2cd4c, Oser1, Dennd5a, Ciao1, Ltn1, Il31, Unc5d, Fimp1, Tyro3, Dgke, Ccdc13, Myrfl,
Kif2a, Prkci, Gen1, Dnajc2, Cfap107, Fut8, Actl7a, Saal1, Tax1bp1, Pudp, Caskin1, Polr1h, Ik, Sart1, Jakmip1, Spdya, Tfe3, Lama4, Myo1d, Prcp, Kat5, Ggnbp1, Slc2a8, Kcnh2, Ccdc187,
Ubap2, Dpy19l1, Dmrtb1, Vps37c, Tgfb3, Dcaf10, Nrbp2, Nmral1, Wdr47, Srprb, Plcd4, Med22, Entr1, Dnajc24, Tmco5b, Coro1a, Ube2r2, Cep97, Nek3, Psme3ip1, Dnm3, Smc5, Gigyf1, Pask, Gpatch4,
Crem, Ptpre, Xrcc4, Rbsn, Slc4a2, Fmnl3, Ttc12, Pkn2, Spata19, Bag1, Csnk2a2, Gnl2, Cxcr2, Dnai7, Gm49336, Adam17, Ctss, Fam98b, Glmn, Pcnx3, Mvk, Hcfc2, Cep295nl, Fdx1, Adam9,
Arxes2, Ccp110, Dnph1, Btd, Sobp, Rnf40, Rbpms, Akap17b, Vrk3, Lztfl1, Slc25a31, Zmym3, Ppp1r37, H13, Mphosph10, Grsf1, Hspa1l, Rp2, Ssx2ip, Plekho2, Tex101, Fem1b, Med30, Smarca2, Fgd6,
Flvcr2, Mkln1, Commd7, Slc1a5, Opa3, Brf1, Mthfd2, Snrpg, Calr3, Tssk2, Vps52, Inha, Prepl, Pigf, Uvrag, Tsnax, Pinx1, Mapk8, Fzr1, Polr1b, Atp6ap2, Dnaaf11, Mnmip1, Cracd, Cab39l,
Crp, Cd34, Trafd1, Cdca3, Dusp29, Ifngr1, Lsm4, Fbp1, Plod2, Nup107, Dnah12, Reep2, Rangrf, Gga3, Cox7a1, Cwc15, Ice1, Spag17, Cimip1, Spam1, Zw10, Chic2, Pde12, Dync2i1, Trpm8,
Sat2, Arhgap29, Ppp2cb, Krtcap2, Ap5b1, P3h1, Dynlt1b, Defb19, Cst8, Glyctk, Ntpcr, Dvl2, Catsperz, Pebp4, Smim24, Ankrd13a, Rab31, Tamm41, Spata4, H2bc3, Cdk4, Sir2l1, Sgcb, Mcoln1, Gfpt2,
Selenop, Adgrl1, Prm2, Nlrp14, Smchd1, Zfp37, Rb1, Camsap1, Rybp, Dcun1d2, Gabarapl2, Helz, Tarbp2, Ccdc120, Pitx3, Cdc45, Eef1akmt1, Neurl4, Mustn1, Trappc5, Gfod1, Dnaaf2, Mdm2, Timp2, Zpbp,
Tdrkh, Ctcfl, Rif1, Pi4k2b, Rnf2, Dcp1b, Tmem19, Tom1l2, Mon1a, Zng1, Ccdc39, Spatc1, Ift27, Atm, Akirin2, Mindy3, Nfatc2ip, Ssh1, Kpna6, Kansl2, Cdk7, Ift172, Sumo2, Zcrb1, Rbl1,
Sdk2, Psma8, Gkap1, Emsy, Pgam5, Efhb, Reep6, Ttc39b, Cxcr5, Uevld, Akap12, Zpr1, Bin3, Cst9, Aqr, Nudt10, Oxct2b, Pid1, Engase, Cspp1, Tfpt, Espn, Brsk2, Unc119, Borcs7,
Dclre1b, Rpl26, Nelfcd, Per1, Nudt12, Tatdn3, Cdkn2aip, Tmco2, Fuca1, Pln, Dnajb11, Mrps11, Mms19, Ung, Tmem247, Rnf141, Spag9, Pdlim7, Col16a1, Uhrf2, Fnip1, Pias2, Nxn, Nr2f6, Eif1b,
Sdcbp, Sncb, Terf1, Nubp1, Dazap1, Cimap1c, Mtdh, Blm, H4f16, Prkx, Ptpn1, 1700028K03Rik, Fam170b, Pip4k2c, Slc35f2, Ctsf, Gtf2i, Spata24, Ska2, Golga1, Ostc, Rac2, Tmem128, H1f7, Meaf6,
Apaf1, Gpd2, Tbce, Rint1, Styx, Sumf1, Smpd4, Lmntd1, Txndc5, Actl6a, Zfand3, Fbxo9, Ap3m1, Ugt1a7c, Mcl1, Cpb2, Dpep1, Galns, Cd302, Ddb2, Kiz, Rexo1, Prss40, Prr5, Wbp2,
Gnpda1, Aass, Ints4, Ferry3, Serpina3a, Efcab6, Dmrt1, Tacc1, Uba1y, Pttg1, Tmem87a, Dynlt1a, Vps11, Cmtm2a, Stk16, H2bc1, Ash2l, Nras, Pnma1, Enah, Mindy4, Itga3, Plrg1, Ift140, Ccdc88c,
Spata17, Bag2, Naaa, Frat1, Dohh, Vcam1, Moap1, Arhgap33, Gm128, Aqp11, Dcaf5, Utp15, Adam5, Vps4a, Tmsb10b, Mov10, Cd99, Mrrf, Bbs1, Inpp5b, Dact3, Acot1, Pick1, Rab13, Sin3b,
Thbd, Liat1, Wwc2, Brwd3, Bbs9, Zgrf1, Usp26, Vps33a, Gja1, Tex22, Itch, Gna14, Cers5, Timm21, Lrrc40, Pex11g, Ttc28, Axin1, Mier3, Adprh, Kpna2, Lrp8, Srsf5, Ciao2a, Spag8,
Acr, Sox30, Mad2l1, Rbm27, Hrg, Dennd5b, Antkmt, Slc25a21, Bdkrb2, Pmis2, Polr2i, Pabpc1, Pdzk1ip1, Borcs8, Cabs1, Prkcd, Nup43, Naa20, Cog8, Iftap, Naa15, Phf10, Elapor1, Adam18, Dhfr,
Pih1d3, Epb41l5, Hormad1, Cklf, Slc12a9, Shoc2, Mki67, Itfg1, Mif4gd, Ctdspl2, Pole4, Med11, Cwf19l1, Mrpl22, Abl1, Smc2, Exosc9, Wee1, Arl13a, Tubg1, Tex14, Ms4a13, Ubl4b, Enpp4, Myl9,
Sack1h, Gk2, Mlh1, Rela, Tgfbrap1, Nhlrc3, Brox, Trim47, Fdxr, Gas2l1, Dydc1, Prok2, Man1b1, Ift25, Ubqln4, Armc8, Slc22a21, Eif2b2, Fads1, Xpo6, Rrm2, Dnajb2, Spaca6, Ran, Chn2,
Lyar, Rab3b, Sgk3, Swi5, Mgat2, Tmed1, Penk, Spag1, Dcp2, Usp54, Ctsc, Sox6, Elovl2, Ube2z, Fkbp14, Dmrtc2, Crisp2, Kntc1, Slx4, Mrps5, Cstf3, Atxn1, Cyct, Rims2, Lrrc14,
Dynlt2a3, Bap1, Srsf2, Tlk2, Fam161b, Osbp2, Lrp2bp, Timm17a, 2310022A10Rik, Armc7, Cebpz, Rps28, Drc2, Pycard, Clcn2, Sbp, Sbno1, Scoc, Alox5, Irgc, Cntrl, Ttc7, Cep120, Topbp1, H4c4,
Rbmx2, Vps39, Faim, Glcci1, Dsn1, Abca5, Foxo3, Phyh, Dkkl1, Spag16, Nudt19, Mras, Cfap251, Pbp2, Elp3, Prm3, Dlgap5, Plxnc1, Irag1, Mlf2, Tmco6, Baz2a, Pde4a, Aldh1a2, Col6a1,
Acbd6, Cep41, Usp16, Sdhaf2, Stx7, Asf1b, Mtcl1, Tpbgl, Ccdc89, Dtl, Ift57, Mgrn1, Dnali1, Fdps, Lpin3, Dnal1, Cyp51, Ano10, Ofd1, R3hcc1, Mgat4d, Ppp2r5c, Gprasp1, Usp37, Htatip2,
Psip1, S100b, Cabyr, Peg10, Cfap36, Ift88, Pnpla2, Gosr2, Cpsf2, Fhl2, Stag3, Ero1a, Ppp3cc, Obi1, Creb3l4, Micu2, Tdrd5, Limd2, Utp14a, Plec, Fbxo21, Aldh18a1, Nsmce3, Rhbdd1, Garin1b,
Tbc1d10a, Enoph1, Alg1, Ovca2, Dnmt3a, Trim37, Bcl9, Srgap3, Polr1g, Arb2a, Rnf34, Serp2, Mttp, Tbc1d13, Dpysl5, Mcm4, Nptn, Fam3c, Kdm2a, Sh3bp1, Laptm4a, Slc41a2, Zer1, Efcab9, Tjp3,
Mrpl57, Naa35, Tex12, Dnaaf5, Mzt2, Pld3, Ctnna2, Trim17, Dnajb9, Magt1, Sdf4, Adgb, Plekha8, Ak6, Anapc5, Sh3bgrl3, Dhps, Lrch4, Cnnm4, Epn3, Reg3g, Slc4a4, Zdhhc11, Brd2, Alkbh5,
Casp7, Mnat1, Parg, Uaca, Ptgr1, Sptlc1, Insl3, Ddx11, Tuba3b, Kras, Dnajb13, Lsm14b, Creld1, Cdk5, Glipr1l1, Cox17, Mcrs1, Ufl1, Safb, Trim32, Hras, Spata32, Get4, Tmem35a, Ak7,
Cep131, Nkiras2, Numb, Exosc7, Crot, Zwilch, Grk6, Mrtfb, Shprh, Pithd1, Gmfg, Hmg20a, Lin7c, Spindoc, Cdc37l1, Saysd1, Kmt2a, Dop1b, Paf1, Mdh1b, Prss46, Prmt2ip, Tmem38b, Ppil3, Nxt1,
Katnip, Tmem234, Wdr90, Tmem225, Cd47, Rrp9, Tgfb1, Degs1, Sycp2, Heph, Dnajc1, Nr2c1, Rab2b, Rassf2, Hsd17b11, Ubxn10, Ublcp1, Saa4, Pex26, Pomk, Zdhhc13, Setd3, Itgb1bp1, Yrdc, Spmip9,
A430005L14Rik, 2510039O18Rik, Pex6, Boll, Mageb18, Cfap410, Pptc7, Ptk7, Pmfbp1, Pinlyp, Cfap263, Setd1b, Cbl, Yeats2, Arl8b, Mfap3l, Ugt1a8, Kdm3a, Dennd10, Tmem41b, Rad17, Qtrt1, Cimip2a, Aldoc, Brsk1,
Frmd6, Cstdc1, Samm50, Noc2l, Pnkp, Ro60, Uxt, Gpatch2, Ufsp2, Kmt2b, Tbl1xr1, Cdc23, Cdk16, Smg6, Slc22a16, Exog, Copz2, Coprs, Ptov1, Hdgfl3, Phf7, Sec11c, Hnrnpdl, Yod1, Sap30,
Cfap65, Ccser2, Bbs5, Psmc3ip, Izumo2, Donson, Saxo4, Adam26a, Kdm3b, Kctd20, Ddx20, Stard3nl, Ctu2, 2700049A03Rik, Gtsf1l, Myo9a, Thada, Fbxw5, Casz1, Gpt2, Xpnpep3, Alkbh7, Spink11, Ajuba, Tmem94,
Kash5, Rab28, Lyplal1, Spag5, Chmp2b, Lsg1, Sft2d3, Rubcn, Twsg1, Afg3l1, D1Pas1, Pex13, Lamtor5, Smc1b, Cox20, Yif1a, Glb1l, Arhgap19, Gsk3a, Ankrd46, Tktl2, Galk2, Fam187a, Lig3, Map7d2,
Tmsb10, Dlc1, Tdrd12, Snx18, Wbp4, Hipk3, Tra2b, Lyzl1, Tpx2, Sap18b, Kif11, Ptchd3, Zdhhc19, Cnksr3, Znrf4, Zfp57, Tmed3, Ropn1l, Cep95, Shcbp1l, Axdnd1, Higd1a, Them4, Nup188, Stk26,
Mrpl14, Abcb10, Urb1, Hmox1, Immp1l, Ndc80, Ncoa7, Nab1, Lgals8, Gtf2a2, 1600014C10Rik, Piwil1, Rfx2, Ppp3r2, Grwd1, Dnai1, BC055324, Paip2b, Rcn2, Synm, Pag1, Srsf7, Abca17, Gab1, Nectin2,
Ttc14, Dock3, Sypl1, Rad9b, Plbd1, Exosc6, AW549877, Marf1, Dhrs13, Crybg3, Tacc3, Bop1, Daam2, Plb1, Wipf3, Lrrc34, Cog6, Tanc2, Gabarap, Tut7, Acrv1, Mrpl49, Lancl1, Smpdl3b, Tep1,
Lcn8, Rbbp8, Sidt2, Adad1, Foxj3, Cldn11, Cib2, Caprin2, Mllt11, Tle4, Sec61a1, Jph2, Usp34, Cdc16, Ptpn12, Ift46, Pkd2, Smim13, Atp7a, Nsd3, Kcnma1, Psmd9, Piezo1, Jmjd1c, Lypd4,
H4c18, Dnajc9, Hps5, Rnf126, H4c6, Tmc2, Exoc6, Crls1, Ptpn9, Scaf8, Pip4p1, Agfg2, Tgfbr1, Tekt2, Tnfaip8, Pdp1, Emc6, Gtf2e1, Tubgcp2, Unc13d, Zgpat, Baiap2l1, Efcab10, Trip13, Scp2d1,
Map3k4, Etnk2, Zbbx, Pum2, Phf8, Sf3b6, Mgst2, Taf7l, Chkb, Mid1ip1, Nop14, Ercc4, Map3k2, Ipo13, Ado, Tex19.2, Ddx39a, Sh3rf1, Pwp1, Adam1a, Wbp11, Mboat7, Spag6l, Proser3, Rpl28,
Tmod2, Spata20, Hpf1, Dynlrb2, Papolb, Spink2, Wipi2, Mme, Ccdc97, Spats2, Bltp2, Chd1l, Tle5, Ccin, Uap1l1, Ppil6, Ccnt2, Spen, Cimip4, Tbcel, Mtmr6, Frmd8, Akr1b8, Card9, 1700102P08Rik,
Tex29, Pkp1, Btnl10, E2f8, Spata46, Cybc1, Lclat1, Mvd, Arhgap20, Spz1, Otud6b, Cadm1, Smarcd2, Art3, Slc35b2, Snrnp40, Ints8, Ttc4, Ldb1, Zyx, Vps41, Sh3gl3, Smco2, Rbbp5, Myo9b,
Bloc1s4, Ica1l, Hoga1, Mlf1, Ift22, Dym, Arrdc5, Nxf1, Gnai1, Fam135a, Defb30, Pawr, Cip2a, Traf7, Rcor2, Cdyl, Wdr82, Pop5, Hgsnat, Slc25a40, Trmt1, Cep72, Atp6v1e2, Mroh2a, Gcfc2,
Apoa2, Fyttd1, Tut1, Tuba8, Alkbh3, Arid3a, Bbs7, Zan, Tsc22d1, Ccdc136, Drap1, Dnai4, Smyd5, Ubxn11, Ppil2, Smarca5, Elp2, Hook1, Cacna1h, Slc44a2, Nup93, Lmnb1, Hars2, Rpp14, Ddx25,
Txnl4a, Dctpp1, Cct6b, Irak1bp1, Fnip2, Wwox, Rpl34, Kit, Enpp1, Fanci, Nmnat3, Heatr3, Vamp7, Snx17, Lemd2, Aplp2, Cdk2ap1rt, Syap1, Atr, Wipi1, Tsga8, Nme9, 4930447C04Rik, Suz12, Tmem114,
Ddx4, Ppp1r11, Mrpl20, Strada, Amfr, Lpcat3, Dennd4b, Med10, Polr2e, Grb14, Mettl1, Syce2, Usp38, Rem1, Stk10, Gab2, Aar2, Plp2, Snap29, Mcrip1, Atp5if1, Lemd3, Ppwd1, Smarcb1, Ppm1b,
Ift20, Ablim3, Nt5dc3, Dusp22, Pm20d1, Tsnaxip1, Stx18, Cap2, Gca, Cstf2t, Ptpn20, Acd, Cdkn1b, Nbn, Pgap1, Bdh1, Hsf5, Igsf8, Cog7, Ttc21a, Slc27a3, Gcnt7, Stat4, Sofu1, Zc3h8,
Pym1, Erhrt-ps, Mrps16, Exoc7, Rassf5, Gtf2b, U2surp, Spatc1l, Asns, Hspa1a, Pdlim2, Tmem255a, Soat1, Trmt6, Dnah1, Igf2bp3, Pabir2, Toe1, Hsd3b1, Zfp592, Map2k5, Wrnip1, Prkag1, Exoc6b, Gabarapl1,
Uqcc3, Gpx4, Nme5, Cdk2, Clasrp, Pcsk4, Sil1, Melk, Sepsecs, Sms, Zbtb7a, Atl1, Gprasp3, Suv39h2, Rnf185, Obscn, Nrk, Stx17, Ino80b, Slc45a4, Mettl14, Arsb, Cimap1a, Lgals3bp, Fxyd6,
Eaf1, Comp, Gtsf1, Ift81, Gins2, Dph1, Rnf114, Atp1a2, Syce1l, Necap1, Ankrd45, Anapc7, Adam25, Cdip1, Tango2, Rnaseh2c, Drd5, Sppl2b, Carm1, Nrde2, Thumpd3, Scly, Dock5, Polr3f, Bhmt,
Tbc1d20, Pmm1, Mtmr1, Brme1, Dnajc25, Fsip2, Pou2f1, Fbxw8, Dusp21, Agtrap, Usp48, Chd1, Fank1, Ctnnbl1, Helq, Dynlt1c, Mapk14, Clk1, Ralgps2, Magi1, Khdrbs1, Mcm10, Dnlz, Cdc73, Arsa,
Pde6d, Sult1a1, Cfap97, Stx2, Ppp6c, Dbil5, Fancd2, Ifnar2, Dtx3, Glb1l3, Igf1r, Rnft1, Ndufa3, Hsd17b3, Tomm34, Med17, Tmem232, Defb43, Usp29, Son, Slc15a4, Dennd1a, Ift52, Gatc, Bhmt1b,
Immp2l, Fdx2, Aif1, Dnajc15, Klf12, Ppp1r12c, H4c17, Naa11, Drc5, Cdk1, Brwd1, Aarsd1, Ypel5, Heatr5b, Intu, Atxn3, Zfy1, Mettl13, Prpf40b, Tubb4a, Sfmbt1, Ccdc91, Micu1, H2ax, Slc35f6,
Serpind1, Mt1, Jmjd7, Zfp185, Pelp1, Praf2, Fam234b, Tm9sf3, Arhgap32, Gmnn, Dpysl4, Emb, Crnkl1, Taf12, Golph3, Ccl7, Lpin1, Plaat1, AU040320, Tmem35b, Atxn7l3, Ep300, Prkcb, Eif2s3y, Nol9,
H2al1a, Rab36, Smc6, Ythdc2, Vma12, Pierce1, Cep350, Mea1, Dema1, Smarcd1, Fkbp6, Crebbp, Ints1, Med23, Daxx, Sh3gl1, Timcc, Inpp5f, Hexim2, Oard1, Gtf2a1l, Sra1, Scarb1, Eefsec, Minpp1,
4921509C19Rik, Mapkbp1, Bid, Phospho2, Lonp2, Trmt5, Tmem202, Polr1c, Lpgat1, Crocc, Capza3, Cnn2, Phlpp1, Gins4, Med7, Bcar1, Pphln1, Nubp2, Mrto4, Pole, Allc, Klhdc9, Lin52, H2al1f, Rbm7,
Clec12b, Rpa2, Aplf, Hipk4, Ccnk, Csnk1a1, Serinc3, Trpc4ap, Adam2, Sync, Vrk1, Phf20, Asb3, Mark1, Bag4, Pla2g6, Cnn1, Wdr93, S100a6, Tdrd9, Stk17b, Rnf25, Cux1, Tpgs1, Slc25a41,
Taf3, Sod3, Abl2, Abitram, Eln, Klhl10, Dpm3, Spo11, Papolg, Senp6, Gatd1, Dynlt5, Ppp4r2, Ltap1, Ctc1, Atg101, Plaat5, Fmn1, Acy1, Cnot3, Fip1l1, Ints11, Abo, Gpat3, Tle3,
Aptx, Fbxo7, Pla2r1, G6pc3, Radil, Etfrf1, Rfc4, Dnm1, Pcgf5, Rasa2, Slc38a9, Ube2a, Poldip3, Ell2, Tbc1d31, Dynlrb1, Nudt3, Spmip5, Dpp8, Rab34, Pfn3, Reep4, Dr1, Cnst, Calcoco1,
Ptpn4, Lama1, Wdr20rt, Eif4enif1, Zp3r, H4c8, Ube2q1, Med26, Mtrex, Morf4l1, Vhl, Npm3, Btg3, Babam1, Pin4, Nhsl1, Arrb1, Mov10l1, Gtf2a1, Zc3h14, Caml, Itm2b, Slc25a17, Wnk3, Akap4,
Polr1d, Fbxo3, Itga9, Cox6b2, Eif4ebp3, Supt7l, Ttk, Rilp, Atp11a, Nudt9, Unc119b, Ccdc167, Syvn1, Nqo1, Srp54a, Cabcoco1, Rmnd5a, Tox4, Ncapd3, Tmprss12, Bloc1s5, Tmem9b, Rab11fip3, Sp1, Zc3hc1,
Exoc5, Dynlt1f, Cmtm2b, Tbc1d8b, Cryzl1, Aasdhppt, Adam15, Tppp2, Asb9, Gins1, Adam29, Abhd4, Slc25a35, Uchl1, Ndufaf3, Gtse1, Msi1, Commd6, Cfap119, Dtna, Sycp3, Snrpa, Ldhc, Ppil4, Pex11a,
Dda1, Atp5mf, Coa5, Espl1, Vti1a, Abca2, Dync2i2, Gm49322, Odad4, Kif2b, 4930579G24Rik, Stk11, App, Cebpg, Vps16, Pak1ip1, Myo16, Smim11, Scara5, Ephx1, Snx14, Srp9, Nprl3, Trim33, Anapc2,
Pdcd2l, Vps37b, Kif24, Ccl27b, Zhx3, Adora3, Lyzl4, Vps37a, Arih2, Bspry, Nudt18, Atp6v1f, Pias4, Styx-ps, Ndufab1, Ercc6l, Akr1e1, Hjurp, Mllt10, Rab4a, Tgif1, Cnot10, Uqcc1, Fads2, C8g,
Aff4, Shbg, Gpbp1, Gna13, Dynll1, Abraxas2, Ggct, Cetn1, Bbs2, Fbxo22, Ppihl, Tssk3, Rrp8, Slc25a24, Gmds, Dnajb6, Smcp, Gstm7, Itgb3bp, Pafah2, Arhgap5, Myof, Nelfa, Mink1, Cstpp1,
Prpsap2, Ulk2, Tram1, Naa40, Crlf3, Bcl7c, Cfap61, Cdkn2c, Hells, Bacc1, Pcbd2, Ap4b1, Acot8, Tatdn1, Nphp1, Gpat2, Psat1, Spag4, Coxfa4l3, Cfap126, Nfam1, Eef2k, Pcnt, Zmym2, Ergic3,
Sf3b4, Eny2, Setd5, Mrps24, Cdk5rap2, Fthl17e, Krt6a, Rgs10, Nup54, Gtf2f2, Neo1, Spmip4, Spire2, Kif3a, Rnf138, Tesmin, Senp7, Atp6v0a1, Cpt1b, Mrpl48, Usp40, Cep57, Adra1d, Cgn, Ints7,
H4c14, Prss42, Fam241b, Dnajb8, Phf1, Mphosph8, Zfyve16, Nelfb, Kmt2d, Ehmt2, Mtr, Pih1d2, Mthfr, Mettl16, Tor1b, Slc22a14, Copb2, Ift43, Cul7, Tmem177, Pdha2, Wdhd1, Prss21, H2al1d, Borcs5,
Wdr41, Fam53a, Kti12, Tmem50b, Tnik, Stard10, Cetn3, Eri3, Cdc34, Pbx1, Casq2, Nosip, Snx19, Kansl1l, Ddx46, Fabp9, Pnma5, Dnaaf19, Pold1, Thoc2, Rcc1, Prickle2, Tulp2, Itsn2, Spmip8,
Nup88, Xntrpc, Map10, Bcl7b, Gprasp2, Nt5e, Atosb, Rgs3, Pgam2, Setdb1, Garnl3, Celf1, Rec8, Tmod3, Rab11b, Cimip2c, Fbrs, Morn5, Cnep1r1, Pfn2, Pkd1l1, Sf3a2, Eif1ad, Cog4, Exoc3l,
Atad2, Cfap299, Syce1, Ccl27al, Cetn4, Fgf21, Plk1, Arfgap2, Galnt3, Acsbg1, Jam3, Fam50b, Focad, Gosr1, Dpm1, Klhl36, Chn1, Rab7b, Erh, H2al1g, Letm2, Mertk, Ctbp2, Rgl2, Apc,
Wfdc6a, Nup35, Hmga2, Ropn1, Ilkap, Polr2d, Tbpl1, Lrrc27, Mnd1, Pik3c2a, Slc47a2, Mcm3, Slbp, Chtf18, Rae1, Ercc6l2, Htr1d, Cers3, Sipa1l2, Gemin6, Galnt1, Scrn1, Drc8, Washc3, Fdft1,
Ipo8, Slc66a2, Smim19, Ensa, Htr1a, Septin10, Gpatch11, Ribc1, Sf3b5, Fam76b, Drg1, Sgo1, Erlin1, Dpf3, Tc2n, Mrpl50, Cfap418, Zfpl1, Cfap90, Sh3bgr, Cul5, Ggps1, Sdf2l1, Cpt1c, Fus,
Pigt, Ube2j2, Use1, Cep164, Pole3, Dicer1, Prss58, Rsl1d1, Zwint, Map4k2, Brd3, Cfap68, Pde7a, Stk11ip, Atrip, Stambp, Cib1, Ptdss2, Txndc9, Ube2v2, Chaf1b, Golga7, Caap1, B9d1, Golt1b,
Nxnl2, Luc7l2, Prkd3, Pggt1b, Shmt1, Bcas2, Fam220a, Wdr48, Rab40c, Hikeshi, Cntf, Mkrn1, Nt5dc1, Ube2b, Ncoa5, Ndufa1, Ltbp4, Ppp4c, Efemp1, Slc2a3, Pelo, Ttc5, Ireb2, Armh3, Actrt2,
Vps33b, Dazl, Lims1, Gtpbp4, Ccz1, Stam2, Ralgds, Wdr62, Nt5c3b, Pcyt1b, Hc, Rhoc, Ncoa2, Tdrd7, Ubap1, Abhd17a, Fam24a, Or1m1, Bicd2, H2ap, Sipa1, Slc25a30, Papss1, Pomt1, Abhd16b,
Pcmtd2, Pgs1, Desi1, Dnajc17, Utp11, Phtf1, Gatm, Mfap4, Lsm7, Serpina5, Skap2, Hectd2, Setx, Ccdc77, Man1a2, Gstt4, Suv39h1, Dnah2, Armc3, Tmem65, Scap, Alcam, Bbx, Ninl, Izumo3,
Timeless, Spmip6, Mybl1, Cpt1a, Tasor2, Hexa, Tmem86b, Pde8b, Armc12, Apom, Or7e178, Brca1, Gpx3, Fhl5, Insig2, Cfap20, Tsg101, Pnpla6, Rabl2, Smc4, Cdh2, Gnl1, Slc41a3, Zbtb1, Amhr2,
Txndc2, Cbfb, Cfap298, Rabif, Katnal1, Bcr, Rnf32, Myo1a, Vps26a, Utp14b, Pde1c, Entpd5, Gfpt1, Atp6ap1, Trim39, Xrcc6, Rpgr, Exosc10, Cc2d1a, Gm48551, Mtcl2, Tmem245, Gmppa, Osbpl9, Ccdc50,
Sp9, Ackr5, Tmem190, Pak4, Chct1, Smndc1, Adam32, H2al1h, Spg7, Phf12, Tut4, Flcn, Get1, Myl6b, Prss52, Mreg, Bag5, Cenpv, Rhob, Tapt1, Strip2, Cpped1, Arid4b, Atad5, Crtc3,
Stk24, Eif4g3, Ccl27a, Hat1, Megf8, Pmf1, Lin9, Ddx27, Edrf1, Samd4, Atp8b5, Ada, Aatf, Stard3, Nhej1, Eya3, Plp2rt, Isy1, Sdsl, Nudt11, Trim36, Thg1l, Pfdn6, Jpt1, Ahcyl1,
Dxo, Fam135b, Hebp2, Mettl3, Septin14, Ftmt, Celf2, Ibtk, Limd1, Spaca1, Xrcc1, Med28, Cfd, Hip1, Rnf214, Bak1, Uimc1, Aebp2, Ly6k, Appl2, mt-Cytb, Hlcs, Cep55, Mrpl44, Gpatch8,
Cenpu, Selenos, Catsperb, Kdm5c, Fkbp5, Igfbp7, Kdm2b, Aftph, Agbl5, Hormad2, Arhgap39, Myorg, Ewsr1, Tmco5a, Zfp474, Dnah17, Rbm44, Cit, Snx25, Ep400, Rbm46, Acyp1, Gorasp1, Zswim8, Pdcd10,
Sytl4, Hoxd10, Hpgd, Shq1, Rabac1, Pola1, Spryd4, Rtca, Wdr12, Nupr2, Tle1, Cfap97d1, Dap3, Tpd52l1, Ddx51, Tmem8b, Cdca2, Rabl3, Dnmt3b, Lca5, Naa38, Tbc1d23, Pnisr, Terf2ip, Polr3c,
Zbtb46, Elf2, Dnaaf3, Zdhhc21, Spmip10, Serinc1, Avl9, Aldh1b1, 2310022B05Rik, Ubl3, Dnaja4, Wdsub1, Tssk1, Rbm4b, Gcc1, Sft2d1rt, Tesk1, Oga, Lrrc18, Ccdc61, Nktr, Pde10a, Nup214, Pofut1, Slc30a7,
Qsox2, Dync2h1, Dcun1d5, Brat1, Tes, Dlgap4, Gtf2h4, Ythdf1, Best1, Plekhg3, Shtn1, Ttc21b, Ranbp17, Scyl3, Slc25a18, Lsm1, Pacc1, Fam220a-2, Atp13a1, Cryl1, Acsl6, Siral2, Prpf6, Mdc1, Lss,
Slu7, Hecw2, Aip, Taf6, Fsip1, Slc15a1, Cd2bp2, Prpf39, S1pr2, Ndufaf6, Eloa, Pigk, Sipa1l3, Cdkn2d, Kif17, Gpsm1, Gtf2e2, Prpf31, Btbd18, Pcid2, Cfap91, Rfc3, Xrn2, Trpc2, Clcc1,
Ubac1, Nudcd1, Etv6, Tsx, Spata6, Polr2c, Tktl1, Ppp1r8, Yaf2, Lrmda, Gopc, Nagk, Dnajc5b, Iho1, Tcp1, Pwwp3a, H1f9, Bsdc1, Spa17, Prim2, Tbcc, Spata9, Cyp11a1, Klf16, Rabep2,
Tradd, Sorl1, Odad2, Rnf220, Crabp1, Cd109, Mocs1, Fkbp9, Cep43, Drd1, Klc3, Tmem97, Eppin, Rsph1, Spc24, Ugt1a6a, Adgre5, Fbxl5, Alg13, Prmt3, Meig1, Myo7a, Bzw1, Efhd1, Tmem42,
H4c12, Tspo, Zcwpw1, Fam13b, Cdipt, Tango6, Rttn, Uxs1, Ttyh2, Arfip2, Trmt2a, Zfp706, Hypk, Ebp, Cpsf3, Adam1b, Trappc6b, Ubxn8, Dnajc10, Med12, Chchd5, Hsbp1, Dmrtc1a, Adam24, Rabgap1l,
Fam170a, Npc1, Agap3, Nup62, Polr3b, Stk31, Bin2, Alk, Snx15, Rad21, Ift122, Gnao1, Gemin5, Nopchap1, Thnsl1, Hydin, Kdf1, Pex3, Nop16, Tsc22d3, Smad2, Ankrd61, Cep162, Pgk2, Pxmp4,
Mesd, Wnk4, Serpina1d, Ttyh1, Nenf, Spint2, Tm2d1, Rmdn2, Slc7a8, N4bp1, Ifitm2, Hacl1, Ppcs, Rcor3, Rabepk, mt-Nd4l, Spesp1, H4c3, Dnah3, Smug1, Gxylt1, Lamc3, Clptm1l, Lsm6, Kdm5a,
Spsb1, Ndufa6, Raver1, Mocs3, Fam110b, Ccdc66, Mllt3, Arhgef18, Inpp4a, H2al1c, Otud6a, Sun5, Slc8a2, Cldn23, Mis18bp1, Ptpn2, Pdlim3, Nmd3, Lyzl6, Gpr180, Rev3l, Eipr1, Clgn, Ing5, Tex44,
Cdc42se1, Ints10, Odf1, Alox5ap, Rrp1, Prickle1, Treml4, Fhip1b, Abcb9, Nup210, Tex10, Carmil1, Ube2g2, Plcd3, Pxt1, Mael, Lpin2, Usp1, Las1l, Gdpd1, Gtf2h1, Brd8, Bnip1, Clu, Odf2,
Rad54l, Pus10, Agpat4, Eif2a, Ak8, Lsr, Dmc1, Bpi, Arhgap18, Adat3, Ppp1r35, Mpc1, Ddx24, Exosc2, Pdcl2, Dram2, Cdc5l, Akap10, Eif4e, Zfp622, Nat9, Efnb1, Ctdp1, Clspn, Sema7a,
Birc2, Prkaca, Cygb, Ptgis, Mms22l, Ikbkb, Cct7, Ubac2, Gstm6, Cpsf1, Cdk14, Tlk1, Agpat1, Ptrhd1, Zfp687, Pigo, Plek, Il4i1, Otub2, Rbm17, Nme7, Tekt4, Rfesd, Recql, Pigu,
Mycbp, Pctp, Ddah1, Smpx, Tubb3, Adck1, Taf5, Med8, Epg5, Gas7, Gng2, Yipf4, Herc4, Mrpl43, Tiam1, Sirt1, Taok1, Pdzd8, Kif27, Chdh, Tasor, Ankle2, Camsap2, Rnf41, Zfp593,
Cd9, Dtnbp1, Fer1l5, Ints6, Cilk1, Exosc4, Dnttip2, Dock2, Cactin, Ighmbp2, Faah, Cyhr1, Tssk6, Katnb1, Pdk3, Prpf3, Maea, Mycs, Nhp2, Syne1, Ccdc117, Cfap57, Fbxo38, Pih1d1, Snrpa1,
Rgs22, Polk, Zmat1, Yars1, Pin1, Npr1, Drc1, Txnrd3, Chmp2a, Tmem115, Trim69, Lmtk2, Ccdc70, Ube3b, Agbl3, Rbm42, Rdh13, Creld2, Asb17, Dhx32, Myl4, Tex24, Zc3h11a-2
